GO0006066 alcohol metabolic process
Homo sapiens, miEAA, miRWalk GO mature

microRNAs (9):
hsa-miR-1-3p, hsa-miR-124-3p, hsa-miR-132-3p, hsa-miR-148b-3p, hsa-miR-16-5p, hsa-miR-181d-5p, hsa-miR-335-5p, hsa-miR-615-3p, hsa-miR-7-5p
